# GO0060231 mesenchymal to epithelial transition

Organism: Homo sapiens
Source: miEAA, miRWalk GO mature

microRNAs (15):
- hsa-miR-1-3p
- hsa-miR-132-3p
- hsa-miR-145-5p
- hsa-miR-15a-5p
- hsa-miR-16-5p
- hsa-miR-192-5p
- hsa-miR-193b-3p
- hsa-miR-21-5p
- hsa-miR-212-3p
- hsa-miR-215-5p
- hsa-miR-29c-3p
- hsa-miR-423-5p
- hsa-miR-877-3p
- hsa-miR-92a-3p
- hsa-miR-940
